Kinase: PKCgamma (protein kinase C gamma)
Species: Homo sapiens
Database: KEA3, NetworKIN library
Content: substrates predicted by NetworKIN

Predicted substrates (449):
ABCB1, ABL2, ABLIM1, ACTB, ACTG1, ADCY1, ADCY2, ADCY6, ADCY9, ADRA1B, ADRA2A, ADRB1, ADRB2, AGTR1, AGTR2, AHCYL1, AKAP12, AKAP4, AMOT, ANKLE2, ANXA1, ANXA2, APC, AR, ARAF,
ARF1, ARHGDIA, ARHGEF6, ATN1, ATP1A2, ATXN1, ATXN2, AURKA, BAIAP2, BAZ1A, BCAR1, BCAR3, BCL2, BCL2L2, BCR, BDKRB2, BLNK, BRAF, BRD8, BTK, C5AR1, CABIN1, CACNA1A, CACNA1H, CACNB1,
CACNB2, CACNB4, CACNG2, CACNG8, CALD1, CAMK2B, CAMK2D, CAMK4, CARD11, CASR, CAV1, CCAR2, CCKAR, CCR7, CD4, CD44, CD5, CDC25B, CDC25C, CDC42EP1, CDC42EP4, CDCP1, CDH1, CDH5, CDK5,
CDK7, CEACAM1, CEP170, CFTR, CHAT, CHRM2, CIT, CKM, CLDN1, CLDN4, CLDN7, CLIP1, COIL, CREB1, CREBBP, CRK, CRTC2, CRYBB2, CSF2RB, CSK, CSNK1D, CSNK1E, CTNNA1, CTNNB1, CTNND1,
CTTN, CUX1, CXCR2, CYBA, CYP3A4, CYP3A5, CYTH1, DAB2, DAGLA, DAPP1, DES, DGKD, DGKG, DGKI, DLG3, DLGAP3, DNM1, DNM2, DOCK1, DOCK10, DOCK11, DRD2, DVL2, ECT2, EDNRA,
EGFR, EIF3A, EIF6, ELMO1, ENAH, EP300, EPB41L1, EPB41L3, EPHA2, EPHA3, EPHA4, EPS8, ERBB2, ESR1, EWSR1, EZR, F11R, FARP2, FGA, FGF2, FHOD1, FLNB, FLT1, FOS, FOXO1,
FOXO3, FOXP1, FPR2, FYB1, FYN, GAPDH, GATA4, GFAP, GHRL, GIT2, GJA1, GJA3, GJA8, GJB1, GJD2, GNA12, GNA15, GNAI2, GNAQ, GNAZ, GNG12, GPRC6A, GRIA1, GRIA2, GRIA4,
GRIN2A, GRIN2B, GRIN2C, GRIN2D, GRK2, GRM1, GRM3, GRM5, GRM7, GSK3A, HABP4, HDAC1, HDAC4, HNF4A, HNRNPC, HRAS, IBTK, ICAM1, IGF1R, IKBKG, IL2RA, ILK, IMPA1, INSR, IQGAP1,
IQGAP2, IRS1, ITGB3, ITGB4, ITGB7, ITPR2, ITPR3, ITSN1, JAK1, JUN, KALRN, KCNAB2, KCNC3, KCNIP3, KCNK3, KCTD10, KHDRBS1, KIF17, KIR3DL1, KIT, KLF5, KNG1, KSR1, L1CAM, LAMC2,
LARP4B, LAT2, LLGL1, LMNA, LMNB1, LNPEP, LPAR1, LTB4R, LYN, MAP3K1, MAP3K11, MAP3K4, MAPK1, MAPK3, MAPK7, MAPK8IP3, MARCKS, MARCKSL1, MBP, MED1, MIP, MSN, MYH9, MYL9, MYOD1,
MYOG, NCF1C, NCOA6, NCOR1, NCOR2, NECTIN4, NEDD9, NEFL, NF1, NF2, NFATC2, NGEF, NHERF1, NOS1, NOS3, NPM1, NPY1R, NRBP1, NRIP1, NTSR1, NUMB, OCLN, OPRK1, OPRL1, OPRM1,
P2RY2, PA2G4, PAG1, PAK2, PAK4, PARD3, PARD6A, PARD6B, PARVA, PDE4D, PDGFRA, PDLIM5, PEBP1, PER1, PER2, PHEX, PIK3C2A, PIP4K2A, PIP4K2B, PIP4K2C, PIP5K1B, PITPNA, PLA2G3, PLA2G4A, PLA2G6,
PLCB1, PLCB2, PLCB3, PLCD3, PLD1, PLD2, PLEC, PLEK, PLEKHG4, PLG, PLK1, PLXNA2, PLXNA3, PML, PPARA, PPP1R14A, PPP2R1A, PPP2R5A, PPP3CA, PRKACA, PRKACG, PRKCA, PRKCD, PRKCE, PRKCG,
PRKCH, PRKCI, PRKCQ, PRKCZ, PRKD1, PRKG2, PRKX, PRPF31, PSMA3, PSMA6, PTDSS1, PTEN, PTGS2, PTK2B, PTPN1, PTPN12, PVALB, PXN, RACGAP1, RACK1, RAF1, RALA, RALBP1, RANBP10, RAPGEF2,
RAPGEF6, RARA, RASGRF2, RASGRP1, RASGRP3, RB1, RB1CC1, RBM17, RELA, RGS2, RHOA, RHOQ, RICTOR, ROCK2, RPL19, RPL5, RPS14, RPS6KB1, RPS9, RPTOR, RRAD, RYR1, S1PR1, SDC2, SH3GL1,
SH3GL2, SIRPA, SIRT1, SLC9A1, SLC9A3, SMAD6, SOS1, SOX9, SPAG9, SPHK1, SPHK2, SPN, SPP1, SPRY2, SPTBN1, SPTBN2, SRC, SRGAP2, SSH1, SSTR2, SSTR3, STK11, STK11IP, STRADB, SUPT7L,
SYK, SYNGAP1, SYT1, TAF12, TBC1D4, TBL1XR1, TERF2IP, TFAP4, TGFB1I1, TGM2, TIAM1, TIMELESS, TJP1, TJP2, TJP3, TNNI3, TOP2A, TP53, TRIM24, TRPC3, TRPC6, TRPV1, TSC1, TSC2, TUBA1A,
TUBA1B, TUBA1C, TUBA3E, TUBB2A, TUBB2B, TUBB3, TUBB4A, TUBB4B, TUBB6, TYK2, VAV2, VCL, VCP, VDR, VIM, VTN, WEE1, WIPF1, YBX3, YES1, YWHAB, YWHAH, YWHAZ, ZCCHC8
